BRADANICLINE
Homo sapiens, DGIdb

Targets (4):
- CHRNA7 (cholinergic receptor nicotinic alpha 7 subunit): agonist; ChEMBL, GuideToPharmacology, TdgClinicalTrial
- CYP2C19 (cytochrome P450 family 2 subfamily C member 19): DTC
- CYP2E1 (cytochrome P450 family 2 subfamily E member 1): DTC
- CYP3A4 (cytochrome P450 family 3 subfamily A member 4): DTC
